PMC9622807-41467 2022 34287 MOESM4 ESM.xlsx-Sheet1-Supplementary Data 2 Mass Spectrometry Identifying Proteins Co-Immunoprecipitated By anti-BNC2-FL BNC2
Homo sapiens, Enrichr library Rummagene transcription factors

Study: PMC9622807
Set type: gene sets mined from supplementary tables of open-access papers
Resource: https://rummagene.com/

Genes (35):
DDX5 SERBP1 TPM3 FUBP1 CAPZA2 APOA1 TMPO RACK1 FSCN1 HNRNPU APOL1 RPL4 ATP5F1B HABP2 PC CCT7 VTN ECHS1 CDK1 PTBP2 UCHL1 RUVBL1 TPM1 MYH9 EFHD2
MYH11 LRPPRC HNRNPLL AK2 GLS CSTA SERPINF2 APOL2 KHSRP RPS6
